GO term: cytoplasmic side of endosome membrane
Species: Arabidopsis thaliana
Database: Gene Ontology annotations
Description: The leaflet of the endosome membrane that faces the cytoplasm, including any protein embedded in, attached to, or peripherally associated with it.
Identifier: GO:0010009
Synonyms: external leaflet of endosome membrane; external side of endosome membrane
Parent terms: is a cytoplasmic side of membrane; part of endosome membrane
Aspect: cellular component
Evidence codes: IDA direct assay

Genes annotated directly (2):
- AT3G28270 (transmembrane protein, putative (DUF677)): colocalizes with, IDA PMID:26240315
- ARA6 (Ras-related small GTP-binding family protein): located in, IDA PMID:11532937
